Organism: Homo sapiens
Source: Harmonizome dataset CCLE Cell Line Gene CNV Profiles
Set type: cell line
Association: gene-cell line associations by copy number variation of gene across cell lines
Measurement: copy number variation by microarray

High copy number (8):
- SOCS7 (suppressor of cytokine signaling 7)
- CNTNAP2 (contactin associated protein 2)
- BMP3 (bone morphogenetic protein 3)
- PRKG2 (protein kinase cGMP-dependent 2)
- CFAP299 (cilia and flagella associated protein 299)
- RASGEF1B (RasGEF domain family member 1B)
- GUSBP3 (GUSB pseudogene 3)
- MIR511 (microRNA 511)

Low copy number (13):
GSC2, PCDHB9, PCDHB10, PDE4DIP, ERC1, PI4KA, GRHL2, QRFPR, PHACTR3, GLB1, SMARCA4, OR11H1, KCNQ5-AS1

Gene list: HS343T
